Genetic Skin Diseases
Rattus norvegicus, Rat Genome Database disease ontology annotations

Diseases of the skin with a genetic component, usually the result of various inborn errors of metabolism.

Identifier: DOID:9007168
Synonyms: Genetic Skin Disease; hereditary skin disorder
Parent terms: is a skin disease; is a genetic disease
Child terms with annotated genes: xeroderma pigmentosum (14); Hailey-Hailey disease (1); white sponge nevus (2); Muir-Torre syndrome (3); erythrokeratodermia variabilis (9); monilethrix (3); primary cutaneous amyloidosis (5); arterial tortuosity syndrome (5); spinocerebellar ataxia 34 (1); Dowling-Degos disease (4); peeling skin syndrome (7); dyschromatosis universalis hereditaria (2); orofaciodigital syndrome IX (2); poikiloderma with neutropenia (1); autosomal recessive congenital ichthyosis (35); bullous congenital ichthyosiform erythroderma (2); geroderma osteodysplasticum (1); adermatoglyphia (1); progressive osseous heteroplasia (6); prolidase deficiency (1); stiff skin syndrome (1); plasminogen deficiency type I (1); hyaline fibromatosis syndrome (3); X-linked reticulate pigmentary disorder (1); trichothiodystrophy (12); Bloch-Sulzberger syndrome (2); cutaneous porphyria (4); Ehlers-Danlos syndrome (46); lipoid proteinosis (1); Sjogren-Larsson syndrome (2); X-linked ichthyosis (1); ichthyosis vulgaris (3); ectodermal dysplasia (165); dyskeratosis congenita (26); epidermolysis bullosa (33); Rothmund-Thomson syndrome (2); keratosis follicularis (16); pseudoxanthoma elasticum (14); cutis laxa (46); atopic dermatitis (136); palmoplantar keratosis (39); porokeratosis (6); epidermolytic hyperkeratosis (9); Actinic Prurigo (1); Vohwinkel Syndrome, Variant Form (1); Albinism (77); Isolated Osteopoikilosis (2); Keratolytic Winter Erythema (1); Hepatic Porphyrias (20); Hereditary Autoinflammatory Diseases (143); Keratosis Linearis with Ichthyosis Congenita and Sclerosing Keratoderma (1); Congenital Erythroderma with Palmoplantar Keratoderma, Hypotrichosis, and Hyper-IgE (2); Autoinflammation with Arthritis and Dyskeratosis (1)
Further genes annotated only to more specific terms: 726
Evidence codes: ISO sequence orthology

Genes annotated directly (4):
- Brip1 (BRCA1 interacting DNA helicase 1): ISO from ClinVar PMID:22237106
- Krt13 (keratin 13): susceptibility, ISO PMID:7493031
- Krt4 (keratin 4): susceptibility, ISO PMID:7493030
- Ptch1 (patched 1): ISO from ClinVar
